Organism: Mus musculus (genes given as human orthologs)
Source: Harmonizome dataset MPO Gene-Phenotype Associations
Set type: phenotype
Association: gene-phenotype associations from phenotyping studies of knockout mice
Measurement: association by various assays depending on phenotype

Genes (19):
ASIP, CD151, COL4A3, CRIM1, DDR1, E2F2, FAS, GDNF, GRM1, INS, ITGA3, LAMB2, LEP, LMX1B, MTSS1, MYO1E, PKN1, RRM2B, WT1

Gene list: increased renal glomerulus basement membrane thickness
increased width of the layer of extracellular matrix that lies between the endothelium of the glomerular capillaries and the podocytes of the inner or visceral layer of the Bowman capsule (Mammalian Phenotype Ontology, MP_0011409)
Link: http://www.informatics.jax.org/searches/Phat.cgi?id=MP:0011409
